diastrophic dysplasia
Xenopus laevis, Alliance of Genome Resources disease annotations

An osteochondrodysplasia that has material basis in abnormal cartilage development due to mutations in the SLC26A2 gene which results in short limb dwarfism.

Identifier: DOID:14687
Synonyms: DD; Diastrophic dwarfism; DTD; SULFATE TRANSPORTER-RELATED OSTEOCHONDRODYSPLASIA
Parent terms: is a autosomal recessive disease; is a osteochondrodysplasia; is a Dwarfism
Evidence codes: IEA electronic annotation

Associated genes (4):
- slc26a2.2.L (solute carrier family 26 (sulfate transporter), member 2, gene 2 L homeolog): implicated via orthology, IEA based on SLC26A2 (Hsa)
- slc26a2.2.S (solute carrier family 26 (sulfate transporter), member 2, gene 2 S homeolog): implicated via orthology, IEA based on SLC26A2 (Hsa)
- slc26a2.L (solute carrier family 26 member 2 L homeolog): implicated via orthology, IEA based on SLC26A2 (Hsa)
- slc26a2.S (solute carrier family 26 member 2 S homeolog): implicated via orthology, IEA based on SLC26A2 (Hsa)
